Relations of Homo sapiens ANGPTL4 in curated interaction databases, through Pathway Commons

ANGPTL4 interacts with AASDHPPT (IntAct/BioGRID) [PMID 28514442, 33961781]; ACTB (BioGRID) [PMID 22573825]; ARMC8 (IntAct/BioGRID) [PMID 28514442, 33961781]; AURKA (IntAct/BioGRID) [PMID 25640309]; BRMS1 (IntAct/BioGRID) [PMID 25640309]; C12orf43 (BioGRID) [PMID 33961781]; CASP8 (IntAct/BioGRID) [PMID 25640309, 34591642]; CDCA5 (BioGRID) [PMID 31010829]; CDKN2A (IntAct/BioGRID) [PMID 25640309]; CDKN2C (IntAct/BioGRID) [PMID 25640309]; CWC15 (BioGRID) [PMID 33961781]; DDX39A (BioGRID) [PMID 32393512]; DNAJB4 (IntAct/BioGRID) [PMID 28514442]; ESR1 (IntAct/BioGRID) [PMID 25640309]; FBXW7 (IntAct/BioGRID) [PMID 25640309]; FGFR4 (IntAct/BioGRID) [PMID 25640309]; ITGB1 (IntAct) [PMID 21397862]; ITGB5 (IntAct) [PMID 21397862]; ITIH2 (IntAct/BioGRID) [PMID 28514442]; KAT5 (BioGRID) [PMID 22573825]; LAMB1 (BioGRID) [PMID 33961781]; LPL (IntAct) [PMID 19028676, 19318355]; MKLN1 (BioGRID) [PMID 33961781]; MYC (BioGRID) [PMID 22573825]; NMT1 (IntAct/BioGRID) [PMID 28514442, 33961781].
ANGPTL4 interacts with NMT2 (IntAct/BioGRID) [PMID 28514442, 33961781]; PM20D2 (IntAct/BioGRID) [PMID 28514442, 33961781]; PTK2 (IntAct) [PMID 21397862]; RAC1 (IntAct) [PMID 21397862]; SMARCA4 (BioGRID) [PMID 22573825]; SNAP29 (BioGRID) [PMID 33961781]; TGFB1 (IntAct/BioGRID) [PMID 25640309]; WDR47 (IntAct/BioGRID) [PMID 28514442, 33961781].
ANGPTL4 is in a complex with LRP6 (CORUM) [PMID 29017031]; SDC1 (CORUM) [PMID 29017031]; SDC2 (CORUM) [PMID 29017031]; SDC4 (CORUM) [PMID 29017031].